Organism: Homo sapiens
Source: miEAA, GO Annotations indirect mature

microRNAs (423):
hsa-miR-4774-5p, hsa-miR-744-5p, hsa-miR-320b, hsa-miR-6124, hsa-miR-584-3p, hsa-miR-193b-3p, hsa-miR-19a-3p, hsa-miR-548w, hsa-miR-3935, hsa-miR-197-3p, hsa-miR-1307-3p, hsa-miR-4425, hsa-miR-548a-5p, hsa-miR-615-3p, hsa-miR-30c-1-3p, hsa-miR-6131, hsa-miR-379-5p, hsa-miR-1296-5p, hsa-miR-4728-3p, hsa-miR-18b-3p, hsa-miR-3692-5p, hsa-miR-2110, hsa-miR-4516, hsa-miR-4648, hsa-let-7a-3p,
hsa-miR-3180-5p, hsa-miR-548e-3p, hsa-miR-543, hsa-miR-376a-5p, hsa-miR-548bb-3p, hsa-miR-548ax, hsa-miR-548ae-3p, hsa-miR-6814-5p, hsa-miR-1-3p, hsa-miR-548d-5p, hsa-miR-382-5p, hsa-miR-1185-1-3p, hsa-miR-200b-5p, hsa-miR-9-5p, hsa-miR-5010-3p, hsa-miR-520g-3p, hsa-miR-4654, hsa-miR-34a-5p, hsa-miR-7-2-3p, hsa-miR-631, hsa-miR-8069, hsa-miR-6747-3p, hsa-miR-196b-5p, hsa-miR-642b-3p, hsa-miR-548ab,
hsa-miR-1292-5p, hsa-miR-548ac, hsa-miR-548aq-3p, hsa-let-7b-5p, hsa-miR-3942-3p, hsa-miR-222-3p, hsa-let-7c-5p, hsa-miR-548aa, hsa-miR-5680, hsa-miR-4502, hsa-miR-8085, hsa-miR-548ao-5p, hsa-miR-196a-5p, hsa-miR-221-3p, hsa-miR-19b-1-5p, hsa-miR-1227-3p, hsa-miR-423-5p, hsa-miR-4474-3p, hsa-miR-4769-5p, hsa-miR-320e, hsa-miR-888-3p, hsa-miR-517a-3p, hsa-miR-5683, hsa-miR-101-5p, hsa-miR-5011-5p,
hsa-miR-6826-5p, hsa-miR-214-5p, hsa-miR-1245b-3p, hsa-miR-32-5p, hsa-miR-630, hsa-miR-23b-3p, hsa-miR-5094, hsa-miR-6732-3p, hsa-miR-1226-3p, hsa-miR-525-5p, hsa-miR-200c-5p, hsa-miR-26a-5p, hsa-miR-548au-5p, hsa-miR-3679-5p, hsa-miR-4743-3p, hsa-miR-548av-3p, hsa-miR-98-3p, hsa-miR-3924, hsa-miR-93-3p, hsa-miR-7978, hsa-miR-20b-5p, hsa-miR-200c-3p, hsa-miR-193a-5p, hsa-miR-548ay-3p, hsa-miR-1295a,
hsa-miR-221-5p, hsa-miR-18a-3p, hsa-miR-19b-2-5p, hsa-miR-195-5p, hsa-miR-5195-5p, hsa-miR-4763-5p, hsa-let-7e-5p, hsa-miR-4663, hsa-miR-519d-3p, hsa-miR-4705, hsa-miR-2113, hsa-miR-1267, hsa-miR-935, hsa-miR-4536-3p, hsa-miR-7158-5p, hsa-miR-4422, hsa-miR-5047, hsa-miR-7108-5p, hsa-miR-7-5p, hsa-miR-200a-5p, hsa-miR-99b-5p, hsa-miR-585-5p, hsa-miR-519b-3p, hsa-miR-548ak, hsa-miR-4451,
hsa-miR-106b-5p, hsa-miR-551b-5p, hsa-miR-4277, hsa-miR-3678-3p, hsa-miR-548ar-5p, hsa-miR-219b-5p, hsa-miR-6730-3p, hsa-let-7f-2-3p, hsa-miR-6788-5p, hsa-miR-17-3p, hsa-miR-2054, hsa-miR-577, hsa-miR-432-5p, hsa-miR-3605-5p, hsa-miR-6878-5p, hsa-miR-7705, hsa-miR-10a-5p, hsa-miR-27b-3p, hsa-miR-3973, hsa-miR-548b-5p, hsa-miR-4429, hsa-miR-4500, hsa-miR-141-3p, hsa-miR-329-5p, hsa-miR-140-5p,
hsa-miR-7159-3p, hsa-miR-30c-2-3p, hsa-miR-3646, hsa-miR-1224-5p, hsa-let-7i-5p, hsa-miR-488-5p, hsa-miR-7850-5p, hsa-miR-4433a-5p, hsa-let-7f-5p, hsa-miR-30d-3p, hsa-miR-570-3p, hsa-miR-326, hsa-miR-4729, hsa-miR-4504, hsa-miR-539-5p, hsa-miR-5692a, hsa-miR-17-5p, hsa-miR-4537, hsa-miR-548h-5p, hsa-miR-425-5p, hsa-miR-548c-3p, hsa-miR-548ay-5p, hsa-miR-320c, hsa-miR-412-3p, hsa-miR-34a-3p,
hsa-miR-378a-3p, hsa-miR-190a-5p, hsa-miR-548o-5p, hsa-miR-501-5p, hsa-miR-320a-3p, hsa-miR-4322, hsa-let-7d-5p, hsa-miR-34c-5p, hsa-miR-6086, hsa-miR-597-3p, hsa-miR-6505-3p, hsa-let-7b-3p, hsa-miR-520a-5p, hsa-miR-3147, hsa-miR-656-3p, hsa-miR-936, hsa-miR-548j-5p, hsa-miR-548h-3p, hsa-miR-375-3p, hsa-miR-4718, hsa-miR-137-3p, hsa-miR-548a-3p, hsa-miR-548d-3p, hsa-miR-367-3p, hsa-miR-494-3p,
hsa-miR-4720-5p, hsa-miR-548am-5p, hsa-miR-5100, hsa-miR-548g-3p, hsa-miR-30c-5p, hsa-miR-3529-5p, hsa-miR-620, hsa-miR-548am-3p, hsa-miR-484, hsa-miR-5582-3p, hsa-miR-7160-3p, hsa-miR-6831-3p, hsa-miR-449c-3p, hsa-miR-363-3p, hsa-let-7g-5p, hsa-miR-519c-3p, hsa-miR-548z, hsa-miR-548aj-3p, hsa-miR-2355-5p, hsa-miR-93-5p, hsa-miR-548j-3p, hsa-miR-548bb-5p, hsa-miR-4531, hsa-miR-548c-5p, hsa-miR-5007-3p,
hsa-miR-8080, hsa-miR-4694-3p, hsa-miR-1301-3p, hsa-miR-96-3p, hsa-miR-30e-3p, hsa-miR-6835-3p, hsa-miR-6075, hsa-miR-1229-3p, hsa-miR-6782-3p, hsa-miR-16-1-3p, hsa-miR-146b-5p, hsa-miR-340-5p, hsa-miR-942-3p, hsa-miR-517b-3p, hsa-miR-625-5p, hsa-miR-208b-5p, hsa-miR-655-5p, hsa-miR-92b-3p, hsa-miR-19a-5p, hsa-miR-600, hsa-miR-491-5p, hsa-miR-891b, hsa-miR-520h, hsa-miR-4296, hsa-miR-4639-5p,
hsa-miR-7160-5p, hsa-miR-877-3p, hsa-miR-4433b-5p, hsa-miR-4753-3p, hsa-miR-125b-5p, hsa-miR-450a-2-3p, hsa-miR-578, hsa-miR-3611, hsa-miR-208a-5p, hsa-miR-101-3p, hsa-miR-3143, hsa-miR-1252-3p, hsa-miR-429, hsa-miR-6770-5p, hsa-miR-6759-5p, hsa-miR-6810-5p, hsa-miR-642b-5p, hsa-miR-6744-5p, hsa-miR-1266-3p, hsa-miR-1185-5p, hsa-miR-6811-3p, hsa-miR-6857-5p, hsa-miR-548t-5p, hsa-miR-186-5p, hsa-miR-548ah-3p,
hsa-miR-548t-3p, hsa-miR-3662, hsa-miR-4650-3p, hsa-let-7c-3p, hsa-miR-1185-2-3p, hsa-miR-4761-3p, hsa-miR-10b-5p, hsa-miR-548aq-5p, hsa-miR-20a-5p, hsa-miR-548i, hsa-miR-505-3p, hsa-miR-29a-3p, hsa-miR-548as-5p, hsa-miR-30a-3p, hsa-miR-6884-5p, hsa-miR-377-5p, hsa-miR-2467-3p, hsa-miR-605-5p, hsa-miR-8485, hsa-miR-8063, hsa-miR-3688-3p, hsa-miR-148b-3p, hsa-miR-3927-3p, hsa-miR-548ap-5p, hsa-miR-200b-3p,
hsa-miR-144-3p, hsa-miR-30a-5p, hsa-miR-4265, hsa-miR-5703, hsa-miR-4789-5p, hsa-miR-7162-3p, hsa-miR-4450, hsa-miR-3688-5p, hsa-miR-642a-3p, hsa-miR-559, hsa-miR-4745-3p, hsa-miR-760, hsa-miR-4689, hsa-miR-106a-5p, hsa-miR-3154, hsa-miR-6854-5p, hsa-miR-3124-3p, hsa-miR-5588-5p, hsa-miR-367-5p, hsa-miR-651-3p, hsa-miR-124-3p, hsa-miR-526b-5p, hsa-miR-6796-5p, hsa-miR-15b-5p, hsa-miR-485-5p,
hsa-miR-6731-5p, hsa-miR-561-3p, hsa-miR-2117, hsa-miR-1537-3p, hsa-miR-3163, hsa-miR-98-5p, hsa-miR-26b-5p, hsa-miR-6858-5p, hsa-miR-548ae-5p, hsa-miR-198, hsa-miR-204-5p, hsa-miR-19b-3p, hsa-miR-517c-3p, hsa-miR-23a-3p, hsa-miR-7852-3p, hsa-miR-802, hsa-miR-3150a-3p, hsa-miR-92a-3p, hsa-miR-6793-3p, hsa-miR-891a-3p, hsa-miR-16-5p, hsa-miR-6809-3p, hsa-miR-5689, hsa-miR-548y, hsa-miR-6778-5p,
hsa-miR-8077, hsa-miR-548az-5p, hsa-miR-3661, hsa-miR-138-5p, hsa-miR-6499-3p, hsa-miR-519a-3p, hsa-let-7a-5p, hsa-miR-510-3p, hsa-miR-548az-3p, hsa-miR-3668, hsa-miR-1538, hsa-miR-3928-3p, hsa-miR-548ap-3p, hsa-miR-1270, hsa-miR-550a-3p, hsa-miR-3915, hsa-miR-149-5p, hsa-miR-3121-3p, hsa-miR-409-3p, hsa-miR-6798-3p, hsa-miR-6885-3p, hsa-miR-1537-5p, hsa-miR-133a-5p, hsa-miR-526b-3p, hsa-miR-6514-3p,
hsa-miR-6763-5p, hsa-miR-4252, hsa-miR-3972, hsa-miR-190b-5p, hsa-miR-15a-5p, hsa-miR-25-3p, hsa-miR-298, hsa-miR-320d, hsa-miR-4434, hsa-miR-548at-3p, hsa-miR-7156-3p, hsa-miR-4789-3p, hsa-miR-4307, hsa-miR-4458, hsa-miR-548ad-5p, hsa-miR-3684, hsa-miR-3945, hsa-miR-5681b, hsa-miR-493-3p, hsa-miR-617, hsa-let-7f-1-3p, hsa-miR-548as-3p, hsa-miR-181a-5p, hsa-miR-542-3p, hsa-miR-4652-3p,
hsa-miR-548x-3p, hsa-miR-410-3p, hsa-miR-190a-3p, hsa-miR-6832-5p, hsa-miR-4524b-3p, hsa-miR-2681-3p, hsa-miR-8088, hsa-miR-6831-5p, hsa-miR-1202, hsa-miR-8073, hsa-miR-192-5p, hsa-miR-5006-5p, hsa-miR-3978, hsa-miR-3613-3p, hsa-miR-3133, hsa-miR-423-3p, hsa-miR-4799-3p, hsa-miR-548f-3p, hsa-miR-1233-5p, hsa-miR-7-1-3p, hsa-miR-4999-5p, hsa-miR-548ar-3p, hsa-miR-1256

microRNA set: negative regulation of nuclear-transcribed mRNA catabolic process, deadenylation-dependent decay (GO:1900152)
